Organism: Homo sapiens
Source: DIANA-TarBase v9

Targets supported by HITS-CLIP (90):
- UBE3C (ubiquitin protein ligase E3C)
- NIPA1 (NIPA magnesium transporter 1)
- PPP1R10 (protein phosphatase 1 regulatory subunit 10)
- ENO1 (enolase 1)
- BPTF (bromodomain PHD finger transcription factor)
- REST (RE1 silencing transcription factor)
- BLTP1 (bridge-like lipid transfer protein family member 1)
- RNF167 (ring finger protein 167)
- EXOSC6 (exosome component 6)
- TSC22D2 (TSC22 domain family member 2)
- KARS1 (lysyl-tRNA synthetase 1)
- DYNC1LI2 (dynein cytoplasmic 1 light intermediate chain 2)
- HSPD1 (heat shock protein family D (Hsp60) member 1)
- EIF4EBP2 (eukaryotic translation initiation factor 4E binding protein 2)
- ATP1A1 (ATPase Na+/K+ transporting subunit alpha 1)
- NUCKS1 (nuclear casein kinase and cyclin dependent kinase substrate 1)
- TNPO2 (transportin 2)
- SMAD2 (SMAD family member 2)
- HNRNPDL (heterogeneous nuclear ribonucleoprotein D like)
- SARS1 (seryl-tRNA synthetase 1)
- ADRM1 (ADRM1 26S proteasome ubiquitin receptor)
- EZR (ezrin)
- FANCD2 (FA complementation group D2)
- DNAJC7 (DnaJ heat shock protein family (Hsp40) member C7)
- NCOR1 (nuclear receptor corepressor 1)
- LCLAT1 (lysocardiolipin acyltransferase 1)
- TASOR (transcription activation suppressor)
- YY1 (YY1 transcription factor)
- ACTG1 (actin gamma 1)
- KIF3C (kinesin family member 3C)
- FBXL19 (F-box and leucine rich repeat protein 19)
- DYNC1H1 (dynein cytoplasmic 1 heavy chain 1)
- SMG1 (SMG1 nonsense mediated mRNA decay associated PI3K related kinase)
- RAB11FIP3 (RAB11 family interacting protein 3)
- EPC1 (enhancer of polycomb 1)
- CTTN (cortactin)
- CXXC5 (CXXC finger protein 5)
- RACGAP1 (Rac GTPase activating protein 1)
- CRKL (CRK like proto-oncogene, adaptor protein)
- PLPPR4 (phospholipid phosphatase related 4)
- BTG2 (BTG anti-proliferation factor 2)
- PPP1CC (protein phosphatase 1 catalytic subunit gamma)
- SLC52A2 (solute carrier family 52 member 2)
- RBM41 (RNA binding motif protein 41)
- ADGRL2 (adhesion G protein-coupled receptor L2)
- CREB3 (cAMP responsive element binding protein 3)
- ERC1 (ELKS/RAB6-interacting/CAST family member 1)
- MMUT (methylmalonyl-CoA mutase)
- MRTFB (myocardin related transcription factor B)
- DOCK5 (dedicator of cytokinesis 5)
- TNC (tenascin C)
- EPB41L4A (erythrocyte membrane protein band 4.1 like 4A)
- PRDM4 (PR/SET domain 4)
- LETMD1 (LETM1 domain containing 1)
- SATB2 (SATB homeobox 2)
- RPL12 (ribosomal protein L12)
- FAM149B1 (family with sequence similarity 149 member B1)
- SRSF9 (serine and arginine rich splicing factor 9)
- CDH1 (cadherin 1)
- TMED2 (transmembrane p24 trafficking protein 2)
- PSME4 (proteasome activator subunit 4)
- DNAJC1 (DnaJ heat shock protein family (Hsp40) member C1)
- CPLANE1 (ciliogenesis and planar polarity effector complex subunit 1)
- NIPBL (NIPBL cohesin loading factor)
- PPM1E (protein phosphatase, Mg2+/Mn2+ dependent 1E)
- CD47 (CD47 molecule)
- SF3B2 (splicing factor 3b subunit 2)
- ARAF (A-Raf proto-oncogene, serine/threonine kinase)
- BAZ1B (bromodomain adjacent to zinc finger domain 1B)
- GLS (glutaminase)
- ARRDC3 (arrestin domain containing 3)
- KMT2D (lysine methyltransferase 2D)
- ZDHHC23 (zDHHC palmitoyltransferase 23)
- SCRN1 (secernin 1)
- PTP4A1 (protein tyrosine phosphatase 4A1)
- APH1A (aph-1A gamma-secretase subunit)
- RHOBTB3 (Rho related BTB domain containing 3)
- FBXO3 (F-box protein 3)
- RBM14 (RNA binding motif protein 14)
- PRRC2C (proline rich coiled-coil 2C)
- INSIG1 (insulin induced gene 1)
- ACSL3 (acyl-CoA synthetase long chain family member 3)
- SP1 (Sp1 transcription factor)
- ARHGAP32 (Rho GTPase activating protein 32)
- BTD (biotinidase)
- CCT7 (chaperonin containing TCP1 subunit 7)
- LOC128125822 (uncharacterized LOC128125822)
- MDGA2 (MAM domain containing glycosylphosphatidylinositol anchor 2)
- CDC123 (cell division cycle 123)
- CSMD3 (CUB and Sushi multiple domains 3)

microRNA: hsa-miR-2355-5p
